Life stage: 369 min post first-cleavage Ce
Species: Caenorhabditis elegans
Database: WormBase development annotations
Description: The time period encompassing the 369th minute post first cleavage at 20 Centigrade with respect to Sulston's lineage tree.
Identifier: WBls:0000480
Parent terms: is a occurrent; is a C. elegans life stage occurring during bean embryo; part of bean embryo Ce

Genes expressed at this stage: WBPaper00040986 (56):
alr-1, ama-1, attf-4, C25D7.10, C50F7.5, cdc-5L, ceh-16, ceh-21, ceh-41, ceh-43, ceh-6, cep-1, cnd-1, dhhc-10, die-1, dsl-1, egl-27, egl-5, elt-1, elt-6, eor-1, F21D5.9, fkh-4, gadr-1, ges-1,
glp-1, lin-26, lin-39, lsy-27, mab-5, madf-10, mnm-2, moe-3, myrf-2, nfyb-1, nhr-171, nhr-23, nhr-25, nhr-49, nhr-68, nhr-69, pal-1, pgp-3, pha-4, R144.3, rad-54.L2, rbm-26, saeg-2, sdz-28, sup-37,
swsn-7, tbx-8, tps-2, ttx-3, unc-130, zip-8
